Organism: Xenopus tropicalis
Source: Gene Ontology annotations
Aspect: molecular function
Evidence codes: IBA biological aspect of ancestor; IEA electronic annotation

Genes annotated directly (2):
- abca1 (ATP binding cassette subfamily A member 1): enables, IBA
- atp8b1 (ATPase phospholipid transporting 8B1): enables, IEA

GO term: phosphatidylserine floppase activity
Catalysis of the movement of phosphatidylserine from the cytosolic to the exoplasmic leaflet of a membrane, using energy from the hydrolysis of ATP.
Identifier: GO:0090556
Synonyms: phosphatidylserine floppase activity (cytosolic to exoplasmic leaflet)
Parent terms: is a floppase activity
